TG(18:1(11Z)/24:0/20:5(5Z,8Z,11Z,14Z,17Z))
Homo sapiens, Harmonizome dataset HMDB Metabolites of Enzymes

Link: http://www.hmdb.ca/metabolites/HMDB49215
Set type: metabolite
Association: protein-metabolite associations by manual literature curation
Measurement: association by literature curation

Genes (34):
- LIPF (lipase F, gastric type)
- SLC27A1 (solute carrier family 27 member 1)
- CETP (cholesteryl ester transfer protein)
- CPT1A (carnitine palmitoyltransferase 1A)
- MOGAT1 (monoacylglycerol O-acyltransferase 1)
- LIPC (lipase C, hepatic type)
- CEL (carboxyl ester lipase)
- LIPE (lipase E, hormone sensitive type)
- PNPLA4 (patatin like domain 4, phospholipase and triacylglycerol lipase)
- PNPLA3 (patatin like domain 3, 1-acylglycerol-3-phosphate O-acyltransferase)
- MTTP (microsomal triglyceride transfer protein)
- APOA1 (apolipoprotein A1)
- APOB (apolipoprotein B)
- PLB1 (phospholipase B1)
- MOGAT2 (monoacylglycerol O-acyltransferase 2)
- CES1 (carboxylesterase 1)
- LIPA (lipase A, lysosomal acid type)
- APOC3 (apolipoprotein C3)
- PNLIP (pancreatic lipase)
- MGLL (monoglyceride lipase)
- MOGAT3 (monoacylglycerol O-acyltransferase 3)
- PNLIPRP2 (pancreatic lipase related protein 2 (gene/pseudogene))
- DGAT1 (diacylglycerol O-acyltransferase 1)
- LPL (lipoprotein lipase)
- P4HB (prolyl 4-hydroxylase subunit beta)
- CPT1B (carnitine palmitoyltransferase 1B)
- APOA4 (apolipoprotein A4)
- APOA5 (apolipoprotein A5)
- APOE (apolipoprotein E)
- LIPG (lipase G, endothelial type)
- PNLIPRP1 (pancreatic lipase related protein 1)
- CD36 (CD36 molecule (CD36 blood group))
- CPT2 (carnitine palmitoyltransferase 2)
- DGAT2 (diacylglycerol O-acyltransferase 2)
